Relations of Homo sapiens CTH in curated interaction databases, through Pathway Commons

CTH interacts with AAR2 (BioGRID) [PMID 28515276]; ACLY (BioGRID) [PMID 26344197]; ARHGEF39 (BioGRID) [PMID 33961781]; ATIC (BioGRID) [PMID 22863883]; CAPN2 (BioGRID) [PMID 22863883]; CBS (BioGRID) [PMID 26344197]; CCNF (BioGRID) [PMID 33729478]; CTBP1 (BioGRID) [PMID 26344197]; CUL4A (BioGRID) [PMID 32235678]; DLD (BioGRID) [PMID 26344197]; DUT (BioGRID) [PMID 26344197]; EFTUD2 (BioGRID) [PMID 28515276]; ELAVL1 (BioGRID) [PMID 19322201]; ENO2 (BioGRID) [PMID 26344197]; FBXW7 (BioGRID) [PMID 36159747]; FDPS (BioGRID) [PMID 26344197]; FGB (IntAct/BioGRID) [PMID 28514442, 33961781]; FOLH1 (BioGRID) [PMID 26344197]; FOXI2 (IntAct/BioGRID) [PMID 25609649]; FSD1 (IntAct/BioGRID) [PMID 26186194, 28514442, 33961781]; GAPDHS (IntAct/BioGRID) [PMID 28514442, 33961781]; GHITM (IntAct/BioGRID) [PMID 28514442, 33961781]; GMDS (BioGRID) [PMID 22863883]; GUCD1 (IntAct/BioGRID) [PMID 25416956, 32296183]; HOXD3 (BioGRID) [PMID 33961781].
CTH interacts with HSPE1 (BioGRID) [PMID 26344197]; KLHL20 (IntAct/BioGRID) [PMID 28514442, 33961781]; LMBR1L (BioGRID) [PMID 31073040]; LUM (IntAct/BioGRID) [PMID 28514442, 33961781]; MPL (BioGRID) [PMID 33961781]; MRPL46 (IntAct/BioGRID) [PMID 28514442]; MTPN (BioGRID) [PMID 33961781]; NDUFAF5 (IntAct/BioGRID) [PMID 28514442]; NTAQ1 (IntAct/BioGRID) [PMID 25416956]; NUTF2 (BioGRID) [PMID 26344197]; PAPSS2 (BioGRID) [PMID 26344197]; PFKM (BioGRID) [PMID 26344197]; PIH1D1 (BioGRID) [PMID 28515276]; PLAA (BioGRID) [PMID 35831314]; PREP (BioGRID) [PMID 26344197]; PRKN (BioGRID) [PMID 35509820, 35987950]; PTCRA (IntAct/BioGRID) [PMID 28514442, 33961781]; PTMA (BioGRID) [PMID 22863883]; RDH12 (IntAct/BioGRID) [PMID 28514442]; RECK (BioGRID) [PMID 25416956, 32296183]; RPE (BioGRID) [PMID 26344197]; SCG3 (IntAct/BioGRID) [PMID 28514442, 33961781]; SDC1 (IntAct/BioGRID) [PMID 28514442]; SDCBP2 (IntAct/BioGRID) [PMID 21988832]; SEC31A (BioGRID) [PMID 26344197].
CTH interacts with SERPINB8 (BioGRID) [PMID 26344197]; SGTA (BioGRID) [PMID 26344197]; SLC25A32 (IntAct/BioGRID) [PMID 26186194, 28514442, 33961781]; SLC25A41 (IntAct/BioGRID) [PMID 26186194, 28514442, 33961781]; SMOC1 (BioGRID) [PMID 33961781]; SPRY2 (IntAct/BioGRID) [PMID 28514442]; TMEM223 (IntAct/BioGRID) [PMID 28514442, 33961781]; TP53I3 (BioGRID) [PMID 35831314]; TP53RK (BioGRID) [PMID 26344197]; TPD52L2 (BioGRID) [PMID 26344197]; TRIM67 (BioGRID) [PMID 36215168]; WDR1 (BioGRID) [PMID 26344197]; YTHDF1 (BioGRID) [PMID 35831314]; YWHAZ (IntAct) [PMID 15161933]; ZDHHC5 (IntAct) [PMID 31402609]; ZNF488 (IntAct/BioGRID) [PMID 28514442, 33961781]; ZSCAN32 (IntAct/BioGRID) [PMID 26186194, 28514442, 33961781].